CRRL (dickkopf Wnt signaling pathway inhibitor 3)
Homo sapiens, LncTarD

Positively regulated targets (1):
- HOPX (HOP homeobox): Myocardial infarction, ceRNA(miR-199a-3p), cardiomyocyte regeneration(-);cardiac repair(-); PMID 30125571
